Organism: Mus musculus
Source: DIANA-TarBase v9

Targets supported by HITS-CLIP (3):
Matr3, Naa50, Sf3b1

Targets supported by Luciferase Reporter Assay, Western Blot, qPCR (1):
Arid4b

Targets supported by Microarrays (10):
- Sdr39u1 (short chain dehydrogenase/reductase family 39U, member 1)
- Ca12 (carbonic anhydrase 12)
- Slc25a43 (solute carrier family 25, member 43)
- Gzme (granzyme E)
- Prr9 (proline rich 9)
- Mcpt1 (mast cell protease 1)
- Gzmd (granzyme D)
- Baiap2l1 (BAI1-associated protein 2-like 1)
- Gpnmb (glycoprotein (transmembrane) nmb)
- Plekhh2 (pleckstrin homology, MyTH4 and FERM domain containing H2)

microRNA: mmu-miR-290a-3p
